# GAUCAGA

Organism: Homo sapiens
Source: miEAA, miRBase Seed family mature

microRNAs (1):
hsa-miR-383-5p
